Organism: Mus musculus
Source: miEAA, GO Annotations indirect mature

microRNAs (29):
mmu-miR-301b-3p mmu-miR-93-5p mmu-miR-150-5p mmu-miR-20b-5p mmu-miR-17-5p mmu-miR-340-5p mmu-miR-292a-5p mmu-miR-20a-5p mmu-miR-106a-5p mmu-miR-142a-3p mmu-miR-381-3p mmu-miR-290a-5p mmu-miR-29b-3p mmu-miR-362-3p mmu-miR-499-5p mmu-miR-126a-3p mmu-miR-146a-5p mmu-miR-539-3p mmu-miR-466f-3p mmu-miR-466i-3p mmu-miR-216a-5p mmu-miR-212-3p mmu-miR-421-3p mmu-miR-200a-3p mmu-miR-15a-5p
mmu-miR-17-3p mmu-miR-329-3p mmu-miR-216b-5p mmu-miR-16-5p

microRNA set: endothelial cell chemotaxis (GO:0035767)
